microRNA set: meiotic spindle assembly (GO:0090306)
Species: Rattus norvegicus
Database: miEAA, GO Annotations indirect mature

microRNAs (1):
rno-miR-17-5p
